Gallbladder Carcinoma
Homo sapiens, DisGeNET, all sources

UMLS: C0235782
Class: Neoplastic Process

Score 0.1 to 0.3 (11):
ERBB2, PIK3CA, TP53, ERBB3, EGFR, KRAS, PIK3CB, PIK3CD, PIK3CG, SGCB, VEGFA

Score below 0.1, mostly text-mined (487):
CTNNB1 CYP1A1 HIF1A TNF AKT1 BCL2 CD44 IL6 PTGS2 CDKN2A CCK CEACAM5 CLIC1 EPHB2 EZH2 SMAD4 MMP9 MAPK1 TGFB1 CD274 GSTM1 STMN1 MLH1 MMP2 MUC1
OGG1 ABCB1 PTEN ZFX PROM1 TBC1D9 H3P10 APOB CASP8 DCC IDH1 MGMT MT-CO2 MYC PKM MAPK3 UQCRFS1 VEGFC VIM PSCA RIPK1 RALBP1 WIF1 LAPTM4B ABCG8
MIR143 MIR145 APC BIRC2 BIRC3 BMI1 BRAF CR1 CRP CCN2 CYP1B1 CYP7A1 DMBT1 DUSP1 ESR1 FHIT FOXM1 GABPA GLI1 SFN GSTT1 HDAC1 HLA-A ABCC1 MSH2
MUC2 NFE2L2 NOS2 NT5E PGF SERPINB5 PIM1 CXCL12 SPOCK1 STAT3 TLR2 TLR4 TPT1 CFLAR PPIG KEAP1 HPSE KRR1 RASSF1 PHLPP1 SMUG1 SSBP2 DKK3 HPGDS STOML2
SYTL2 MEG3 SEMA6A FSD1 FSD1L AFAP1-AS1 MALAT1 MIR29C MIR146B TPTE2P1 MINCR MTCO2P12 NAT2 ACTB ADRA2A ADRB3 GRK2 JAG1 AGT AKT2 ALB ALCAM ALDH1A1 ANXA2 ANXA5
APRT FAS FASLG ATP5F1B AXL B2M BAG1 CCND1 BCL6 BDNF BSG CA9 CALM1 CALM2 CALM3 CCKAR KRIT1 CCNB1 CDC6 CDC25A CDK2 CDK6 CDKN1A CDKN1C CDKN2D
CDO1 CDX2 CETP CEACAM3 CEACAM7 CCR5 CCR7 ABCC2 CLDN7 CSF3 CTSB CTSL CYP17A1 DNMT1 DPYD TYMP EGF EIF4E ELAVL1 EMP3 STOM ERCC2 ESR2 F9 FKTN
FEN1 FGF2 FGF3 VEGFD FOXL1 FLNC FOS GALNT3 GATA6 GCNT2 GDF9 GGT1 GPC3 GOT1 GPC1 GSTM3 GSTP1 HDGF HGF HK2 HLA-B HLA-C HOXA@ HSP90AA1 HSPD1
HSPG2 IFI27 IGFBP2 IL6R IL10 IL11 ITGA6 IRF7 EIF6 JAK2 KDR KPNA2 KRT19 LASP1 LDHA LEP LEPR LIFR LPP TACSTD2 EPCAM SMAD3 SMAD7 MBD1 MCM2
MDM4 MFAP1 MIF MMP19 MPG MSH3 MSMB MST1 MTHFR MYBL2 CEACAM6 NME1 NONO NRAS NTRK2 PA2G4 PC PCBP1 SERPINA5 PCNA PDK1 PECAM1 PGK1 PGR PHB1
PIN1 PKLR PLAT PML PMS2 POLG POU5F1 PPP1R10 PRKCE MAPK8 PSAP PSG2 PSMD9 PVT1 RAC1 REG1A RNASEL ROBO1 ROCK1 ROS1 RPL6 S100A8 CCL18 SDC1 SDC2
MAP2K4 SET SFRP4 SHBG SHH SKP2 SLC12A3 HLTF SNAI1 SNCG SOD3 SREBF1 SST STAT1 STK11 SULT2B1 TAC1 TACR1 TAGLN TAT TCF12 TERT TFDP1 TGFBR2 TGM2
THBS1 TIMP1 TIMP2 TP53BP2 TP73 TPD52 TRAF3 TRO TSC1 TYMS UBE2N UCHL1 UCP2 VDR VLDLR BEST1 XPC XRCC1 ZBTB16 CXCR4 SEMA3B ST8SIA4 HMGA2 AXIN2 BAP1
SOCS1 EIF3D TNFSF10 TNFRSF6B SPHK1 MBD2 SKAP2 MPZL1 CLDN1 IL32 CYP7B1 SCAMP1 CARTPT CROCC HDAC9 FAM30A SCO2 ABCB6 HIPK3 DLC1 NDRG1 YAP1 CIB2 KAT5 ZNRD2
HTATIP2 OLFM4 IGF2BP2 DCTN6 COPS5 IL24 DEPP1 TRIM31 NEDD4L BRD4 ELP5 CIZ1 ABI3BP TENM4 CHD5 GNL3 PLEK2 LATS2 NOX1 FOXP1 BBC3 DKK2 IL37 SGSM3 UHRF1
TMED7 TXNDC12 PLCE1 CLDN18 CYP39A1 PLAC8 ZMYND10 UBR5 ISYNA1 HSD17B7 IL23A NLK WWOX DLL4 RRN3 NSUN2 RNF125 TESC TUG1 PBRM1 STYK1 TENM3 CCL28 EIF5A2 TMPRSS4
TWNK SLC12A9 GOPC NDRG2 KLHL1 ACE2 MARCKSL1 SLC25A22 CAMKMT WLS CPEB4 PDCD1LG2 CLPTM1L ARHGAP24 IMMP2L TMPRSS13 AKT1S1 LMLN MTDH TPTE2 MUC16 CYTOR SPPL3 NEK7 E2F7
SSTR5-AS1 CREBRF NEAT1 HOXA-AS2 NMRAL2P MACC1 TICAM2 LINC01194 MIR136 MIR139 MIR155 MIR182 MIR19A MIR20A MIR206 MIR223 MIR27A MIR30A MIR30B MIR30D MIR31 MIR33A MIR34A MIR7-2 MIR335
MIR340 MIR342 MIR370 MIR372 MIR433 MIR495 SNORA21 POU5F1P3 CRNDE MNX1-AS1 POU5F1P4 UCA1 GGTLC5P SNORA74B MIR33B MIR421 MIR570 MIR663A CASC8 MUC5B GGTLC3 GGT2P GGTLC4P MIR765 HOTAIR
MIR300 SYCE1L TMED7-TICAM2 LINC01133 COMMD3-BMI1 SPRY4-IT1 LINC-ROR NPTN-IT1 IATPR GCASPC H3P13 H3P23
